prkcg
Danio rerio, FishEnrichr library WikiPathways 2018

Set type: genes taking part in a curated pathway

Genes (42):
ap2a1, appl2, bcar1, casp9, cdc42l, ceacam1, cebpa, cebpb, creb1a, crk, dusp1, elf3, gab1, gab2, gja1b, kras, krt18a.1, map2k2b, mta2, pak1, pebp1, pik3r2, pik3r3b, pkn2, ptpn5,
ptpn6, pxna, rac1a, ralgdsa, rasa1a, rbbp7, reps1, ripk1l, sh2d3ca, si:dkey-222f2.1, spry2, stat2, stat3, stxbp1a, tnip1, vav3b, zpr1
